Organism: Homo sapiens
Source: Alliance of Genome Resources disease annotations
Evidence codes: IAGP association of genotype and phenotype; IEA electronic annotation

Associated genes (2):
- VPS13A (vacuolar protein sorting 13 homolog A): implicated, IAGP | implicated via orthology, IEA based on VPS13 (Sce), Vps13 (Dme), Vps13a (Mmu)
- VPS13C (vacuolar protein sorting 13 homolog C): implicated via orthology, IEA based on VPS13 (Sce), Vps13 (Dme)

Disease: choreaacanthocytosis
A neuroacanthocytosis characterized by progressive neurodegeneration and red cell acanthocytosis, with onset in the third to fifth decade of life and has material basis in homozygous or compound heterozygous mutation in the VPS13A gene, which encodes chorein, on chromosome 9q21.
Identifier: DOID:0050766
Synonyms: CHAC; chorea acanthocytosis; chorea acanthocytosis syndrome; choreo-acanthocytosis; choreoacanthocytosis; Levine-Critchley syndrome
Parent terms: is a autosomal recessive disease; is a neuroacanthocytosis
